Organism: Homo sapiens
Source: ChEA3 tissue library, lung
Content: genes co-expressed with the factor in samples of this tissue

Co-expressed genes (300):
ZNF688, CELF5, CTD-2062F14.2, FOXB1, NOVA1, TBR1, ALG14, FAM110D, GCM1, ADRB1, OPRK1, ADAMTS18, RPS2P45, AC004386.4, SLC25A48, RIPPLY3, CRB1, POM121L9P, RP5-928E24.4, RP11-350G24.2, SYCP3, ZNF66, BCL10, SLITRK2, OR8B5P,
ARK2C, RP11-628J14.1, RP1-296G17.3, IBA57, CDKL1, KB-1980E6.2, IFNL3P1, AC008686.1, AICDA, GRIA4, HS3ST3B1, RPS3AP46, ZNF284, RND2, ADPRHL1, STAR, ABC7-42418200C9.1, GAN, PPIAL4G, AC083899.1, SFI1, FAM76A, DSTNP1, IL1RAPL1, TMPRSS11B,
MICA, RASA4B, MIR9-1HG, AFMID, RP11-329N22.2, CCNDBP1, SYT12, EMX2, ATP8A2, HINT3, AC002429.5, FIS1, FKBP9P1, DNAJB5P1, CPEB1, MAPKBP1, SIX3, ZNF285, MOBP, KLF15, NIFKP4, LILRA5, RP11-638L3.4, USP27X, ZNF286B,
CCL16, SCLY, TCEANC, SLC4A1, ERLIN2, TEDDM1, FANCD2, CSF2RA, AC074141.3, NTNG2, BAG4, PCBD2, GDF7, UBE3D, GPR35, GPLD1, BLTP3A, TMEM41A, CELF4, RPS6P21, ZNF414, ANKRD34A, RP11-503N18.5, PPIL6, ZNF492,
RBBP8P1, TLCD2, ASGR1, RPLP0P2, DCAKD, PAK5, SENP2, FOXI2, LYPD4, BROX, TRMT9B, MTHFD2P1, CICP27, PCDHGB6, ARIH1, DAW1, SERAC1, AC092638.2, SLC26A4, LGI1, FUT2, PEAK3, PSD4, CFAP251, LMOD2,
AMER3, RP11-350E12.5, SIAE, AQR, ANKS4B, EBF1, DPP6, ICA1L, RP11-252A24.2, ZNF3, SRGAP2B, KCNMB4, CDH4, TTI2, SLC5A5, AC004019.10, MDGA2, MYH7B, CRIPT, SCUBE1, PPARA, OR7E148P, RHD, CTC-479C5.12, STRN3,
ETV3, SPMIP5, CCNC, EXOSC6, RP11-333E13.4, BPNT1, ST8SIA1, TMEM107, AFF2, ZNF578, UCN3, GDPGP1, MAS1, HNF1B, RP11-123C21.2, ANKRD62, RPS6KA6, C5orf63, SLC30A7, MAFA, XYLT2, USF1, RNF150, KIF3B, UBTFL11,
TSPAN10, SGPL1, PTCH2, AC091493.1, SKIDA1, SUZ12P1, MAPK9, CCDC170, SCRG1, KLLN, NOVA2, RP1-34L19.1, TCEANC2, GPATCH2, FOXP2, GAD2, OSTM1, MON1B, SLC15A1, ZFR2, GTF2IRD2, RPL6P21, ZNF705D, HAUS2, S1PR3,
GNPTAB, KRTAP4-16, DLX6, CNR2, AC098614.2, YEATS2, ZSWIM1, PCDHB1, TEX2, RP5-964H19.2, PSG2, FKRP, ADCYAP1R1, LMX1A, EFR3B, NKAP, GXYLT2, AKIP1, NPFFR1, PXYLP1, CTC1, DMRTB1, RAB12, AC140725.8, KIN,
WDR31, SLC48A1, NUGGC, ZNF638, HTATSF1P1, DPF3, FGF18, ZNF333, MSI1, FBXO48, MS4A10, AC013470.8, RTCA, LCE1B, NT5DC3, NDUFB1, GOLGA2P6, EPO, HMGN1P14, DUTP4, AC115115.4, CST8, RP11-558F24.2, TAF1D, OR4K5,
CBX1P5, SLC25A5P9, MEP1AP4, IGKV3OR22-2, KLF8P1, AC110754.3, IRGC, RP11-51E20.1, LMO3, BOD1L2, FMR1, KYNUP3, SULT1A1, MARCKSL1P2, RP11-959F10.5, KXD1, SATB2, RP1-131F15.2, AP3B2, PCDH9, SCYL3, ZSCAN5A, CNGB1, ACTG1P16, H4C11,
SERPINE3, MTND5P28, PGPEP1, RPL29P2, SLC29A4P1, TECTB, CDH13, AC006987.6, MEIOC, PGBD4, RP11-324H7.1, GDF11, PTGIR, SALL4, KCNJ3, EPHA3, ELAVL3, H2AC7, RP11-722G7.1, LRP12, RAD52, RP11-527L4.9, DNAL1, HNF4A, DACT3

Transcription factor: MSX1 (msh homeobox 1)
